regulation of DNA-templated transcription
Candidozyma auris, Gene Ontology annotations

Any process that modulates the frequency, rate or extent of cellular DNA-templated transcription.

Identifier: GO:0006355
Synonyms: regulation of cellular transcription, DNA-dependent; regulation of transcription, DNA-dependent; regulation of transcription, DNA-templated
Parent terms: is a regulation of gene expression; is a regulation of RNA biosynthetic process
Regulates: regulates DNA-templated transcription
Child terms with annotated genes: regulation of transcription by RNA polymerase II (82); regulation of mating-type specific transcription, DNA-templated (1); regulation of DNA-templated transcription elongation (4); negative regulation of DNA-templated transcription (18); positive regulation of DNA-templated transcription (23); regulation of DNA-templated transcription initiation (3)
Aspect: biological process
Evidence codes: IEA electronic annotation; IMP mutant phenotype

Genes annotated directly (1):
- CAP1 (DNA-binding transcription factor YAP1): acts upstream of or within, IMP PMID:37493629; IEA

Genes annotated directly: acts upstream of or within, IEA (289):
B9J08_002170, CJI97_001499, B9J08_002860, CJI97_004657, CJI97_004031, CJI97_004334, CJI97_003528, CJI97_003826, B9J08_005487, CJI97_000594, B9J08_004733, B9J08_002326, B9J08_000661, CJI97_002892, B9J08_002052, CJI97_001867, B9J08_001787, CJI97_001631, B9J08_001121, B9J08_001107, CJI97_005203, CJI97_005533, B9J08_003617, CJI97_002991, CJI97_000414,
CJI97_002450, B9J08_004883, CJI97_005283, CJI97_001305, B9J08_000152, B9J08_002590, CJI97_004372, CJI97_005481, B9J08_003479, B9J08_003664, B9J08_001569, CJI97_002019, CJI97_002681, MRR1, CJI97_000157, RTT109, RCA1, CJI97_003231, B9J08_003619, CJI97_004365, CJI97_002120, B9J08_003585, CJI97_004072, B9J08_003229, B9J08_000062,
CJI97_005427, CJI97_003355, CJI97_000878, B9J08_003159, B9J08_000939, CJI97_000806, CJI97_004522, B9J08_002190, CJI97_000795, CJI97_002074, B9J08_005199, B9J08_004458, CJI97_001513, CJI97_004719, CJI97_004630, B9J08_003227, CJI97_004569, CJI97_003501, B9J08_005298, B9J08_004135, CJI97_000235, CJI97_002916, B9J08_001232, CJI97_000711, B9J08_003579,
CJI97_002487, B9J08_003407, B9J08_004795, B9J08_000860, B9J08_000234, B9J08_001539, B9J08_003950, CJI97_000271, CJI97_003482, B9J08_001786, CJI97_003887, B9J08_000793, CJI97_001565, B9J08_005074, CJI97_000348, CJI97_003376, CJI97_003302, CJI97_001715, UPC2, B9J08_001789, CJI97_002447, CJI97_003652, CJI97_002998, CJI97_003277, B9J08_005579,
CJI97_003304, CJI97_001690, CJI97_005191, CJI97_003553, B9J08_001524, B9J08_004421, B9J08_004988, CJI97_000957, CJI97_005063, CJI97_001781, B9J08_003426, B9J08_002628, CJI97_002644, CJI97_003692, B9J08_005483, CJI97_004484, TAC1b, B9J08_002238, B9J08_003752, CJI97_001024, B9J08_004271, CJI97_000794, B9J08_001371, CJI97_004591, B9J08_000348,
B9J08_002837, CJI97_002727, CJI97_003658, CJI97_005401, CJI97_000986, B9J08_002576, B9J08_004355, B9J08_005155, CJI97_004397, B9J08_005438, B9J08_001093, CJI97_001741, CJI97_002069, B9J08_002196, CJI97_002739, B9J08_002748, B9J08_005242, B9J08_002978, B9J08_003454, CJI97_005286, B9J08_003269, CJI97_004632, CJI97_003003, B9J08_002853, CJI97_001869,
CJI97_002107, CJI97_002802, B9J08_001285, CJI97_002581, CJI97_000920, B9J08_005361, B9J08_005370, B9J08_002524, B9J08_003772, B9J08_001367, CJI97_000084, B9J08_001649, UME6, B9J08_001595, CJI97_004833, CJI97_002327, CJI97_000341, B9J08_000967, B9J08_000805, CJI97_002889, B9J08_004310, CJI97_002144, B9J08_005317, CJI97_001007, B9J08_004861,
CJI97_001374, CJI97_002448, CJI97_002947, B9J08_000414, CJI97_001592, MRR1b, B9J08_001300, B9J08_002710, CJI97_001716, CJI97_003356, CJI97_000662, CJI97_005444, CJI97_005453, CJI97_001080, B9J08_002217, CJI97_001611, B9J08_002820, CJI97_001661, B9J08_002529, CJI97_003524, CJI97_001612, B9J08_003546, CJI97_001887, B9J08_003712, B9J08_002448,
CJI97_004628, CJI97_002579, B9J08_004334, CJI97_002378, CJI97_003786, B9J08_002891, B9J08_002169, B9J08_002674, CJI97_001586, B9J08_002324, CJI97_003251, CJI97_001336, CJI97_002248, MRR1c, B9J08_005203, B9J08_004457, CJI97_002124, B9J08_001120, B9J08_003992, B9J08_002684, B9J08_000902, CJI97_000792, CJI97_000101, CJI97_005521, B9J08_003814,
CJI97_004582, B9J08_001826, B9J08_002136, CJI97_003690, CJI97_004791, CJI97_005198, B9J08_003505, CJI97_003579, B9J08_002279, CJI97_003619, B9J08_001096, B9J08_000791, CJI97_005382, B9J08_005107, CJI97_001237, B9J08_000341, TAC1a, CJI97_005239, B9J08_002476, B9J08_000794, CJI97_001510, CJI97_003049, CJI97_000068, B9J08_003301, CJI97_004416,
B9J08_004822, B9J08_003280, B9J08_000096, CJI97_001486, B9J08_000988, B9J08_001620, B9J08_001717, CJI97_004633, B9J08_004303, CJI97_002876, CJI97_001992, B9J08_005398, CJI97_000100, B9J08_004870, B9J08_000451, B9J08_000388, B9J08_002930, CJI97_003004, CJI97_005324, B9J08_001594, CJI97_001321, B9J08_001920, B9J08_002924, CJI97_002763, B9J08_001004,
B9J08_000395, CJI97_000451, CJI97_003844, CJI97_005071, B9J08_000095, CJI97_002909, B9J08_000710, CJI97_003344, CJI97_002986, CJI97_001770, CJI97_004418, B9J08_002687, CJI97_003963, B9J08_002057

Further genes annotated to more specific terms (78):
- B9J08_000025
- B9J08_000291
- B9J08_000637
- B9J08_000645
- B9J08_000647
- B9J08_000747
- B9J08_001077
- B9J08_001094
- B9J08_001144
- B9J08_001190
- B9J08_001400
- B9J08_001872
- B9J08_002016
- B9J08_002059
- B9J08_002060
- B9J08_002100
- B9J08_002127
- B9J08_002208
- B9J08_002370
- B9J08_002728
- B9J08_002941
- B9J08_003029
- B9J08_003424
- B9J08_003453
- B9J08_003630
- B9J08_003670
- B9J08_003717
- B9J08_003735
- B9J08_003736
- B9J08_003822
- B9J08_003858
- B9J08_003861
- B9J08_003966
- B9J08_004116
- B9J08_004340
- B9J08_004624
- B9J08_004661
- B9J08_004752
- B9J08_004844
- B9J08_004924
- B9J08_005137
- B9J08_005212
- B9J08_005250
- B9J08_005384
- B9J08_005406
- B9J08_005461
- B9J08_005567
- CJI97_000649
- CJI97_001204
- CJI97_001462
- CJI97_001574
- CJI97_001915
- CJI97_002146
- CJI97_002207
- CJI97_002781
- CJI97_003014
- CJI97_003100
- CJI97_003703
- CJI97_003745
- CJI97_003791
- CJI97_003819
- CJI97_003931
- CJI97_003934
- CJI97_004612
- CJI97_004613
- CJI97_004614
- CJI97_005008
- CJI97_005294
- CJI97_005467
- CJI97_005544
- CJI97_005719
- CRZ1 (DNA-binding transcription factor CRZ1)
- CYR1 (adenylate cyclase)
- GCN5 (histone acetyltransferase GCN5)
- GLC7 (type 1 serine/threonine-protein phosphatase catalytic subunit GLC7)
- GPA2 (guanine nucleotide-binding protein subunit alpha)
- TPK2 (cAMP-dependent protein kinase catalytic subunit)
- UBR2
